Compound: GLECIRASIB
Species: Homo sapiens
Database: Probes & Drugs

Targets (7):
- CYP2C19 (cytochrome P450 family 2 subfamily C member 19): biochemical pActivity 4.5
- CYP2D6 (cytochrome P450 family 2 subfamily D member 6 (gene/pseudogene)): biochemical pActivity 4.54
- CYP3A4 (cytochrome P450 family 3 subfamily A member 4): biochemical pActivity 5.5
- CYP3A43 (cytochrome P450 family 3 subfamily A member 43): biochemical pActivity 5.5
- CYP3A5 (cytochrome P450 family 3 subfamily A member 5): biochemical pActivity 5.5
- CYP3A7 (cytochrome P450 family 3 subfamily A member 7): biochemical pActivity 5.5
- KRAS (KRas proto-oncogene, GTPase): biochemical pActivity 8.72
